Organism: Homo sapiens
Source: Harmonizome dataset DISEASES Curated Gene-Disease Association Evidence Scores 2025
Set type: disease
Association: gene-disease associations by integrating evidence from manual literature curation
Measurement: association by literature curation

Genes (22):
WDR19, ANKS6, DCDC2, UMOD, CEP290, NPHP3, NPHP1, NPHP4, SLC41A1, CEP83, GLIS2, XPNPEP3, SDCCAG8, TTC21B, ZNF423, TMEM67, MAPKBP1, NEK8, INVS, IFT54, IQCB1, CEP164

Gene set: Nephronophthisis
An autosomal recessive disease that is characterized by a chronic tubulointerstitial nephritis that progress to terminal renal failure during the second decade (juvenile form) or before the age of 5 years (infantile form) resulting from dysfunction of ciliary proteins (ciliopathy). (Human Disease Ontology, DOID_12712)
